Set: G35029YA
Species: Homo sapiens
Database: Harmonizome dataset GlyGen Glycosylated Proteins
Link: https://glygen.org/glycan/G35029YA
Set type: glycan
Association: protein-ligand (chemical) associations curated from protein association studies
Measurement: association by literature curation

Genes (9):
- ACE2 (angiotensin converting enzyme 2)
- C8B (complement C8 beta chain)
- COL14A1 (collagen type XIV alpha 1 chain)
- COL15A1 (collagen type XV alpha 1 chain)
- IGHG1 (immunoglobulin heavy constant gamma 1 (G1m marker))
- IGHG4 (immunoglobulin heavy constant gamma 4 (G4m marker))
- ITIH4 (inter-alpha-trypsin inhibitor heavy chain 4)
- PLXNC1 (plexin C1)
- TNXB (tenascin XB)
